GO term: cortical endoplasmic reticulum lumen
Species: Candida dubliniensis CD36
Database: Gene Ontology annotations
Description: The volume enclosed by the membranes of the cortical endoplasmic reticulum.
Identifier: GO:0099021
Parent terms: is a endoplasmic reticulum lumen; part of cortical endoplasmic reticulum
Aspect: cellular component
Evidence codes: IEA electronic annotation

Genes annotated directly (1):
- KAR2 (Hsp70 family ATPase): located in, IEA
